Factor: ZNF557 (zinc finger protein 557)
Species: Homo sapiens
Database: ChIP-Atlas target genes
Method: ChIP-seq peaks within 5 kb of the transcription start site, averaged over public experiments; at most 1,000 genes are listed

Genes ranked by mean peak score (1000):
NPAS4 XKR7 IQSEC3 LIN28A INSM2 FAM24A KCNH7 CELSR3 HTR5A GLRA1 NKX1-1 L1CAM MTRNR2L2 MSH3 DHFR MTRNR2L1 RAB37 SMIM17 DLGAP3 CPLX2 RTBDN MTRNR2L8 EPHA10 RANBP3 FRG2C
DUX4 GDAP1L1 KLF11 CHGB OGDHL BARHL1 LHFPL5 HES3 MAPK8IP2 MYT1 MMP24 WSB2 SNAP25 UNC80 SIGLEC10 SCRT1 NPPB CDIP1 PTPRN GRM1 NTSR2 VGF STMN3 RTEL1 LEMD3
CHRNB2 SCGN SLC12A5 HS3ST2 KDM3A SPOP TMEM181 PDE1C CENPA HPCA PCNA VWC2L SST NRSN1 SLC7A6OS SCRT2 PRMT7 CYB5R4 CHGA PIK3R3 PMVK USP30 SVOP H4C12 CCDC92B
ANK1 PRMT5 ZPBP2 IKZF3 CHRM4 PTPRS EVI5 USP14 SLC39A3 KCNH4 SLC7A14 SEZ6 CTNNA2 KCNK12 SRRM3 PTMA MARCHF4 RESP18 PGBD5 CABP7 AATF CNOT3 WDR36 RBM28 HEMK2
PDE4C HDAC2 ZCCHC7 PCK2 NRL CTDSPL AP3B2 KATNA1 KCNH6 NEUROD1 SLBP DNAJC6 ZFYVE27 FRG2 RFC1 SNTG1 CFAP65 SLC17A9 CRH CDK5R2 GCFC2 DDX1 SAYSD1 ATCAY WDR74
RNF130 PET117 KAT14 CEMIP PRDX1 S100A8 UTP11 STX16 SLC18A3 CHAT MIA2 HMGA1 GRM2 XKR4 RABGGTA GLS2 THOP1 SGTA GPR6 MRPL39 DCP1A FN3K UBE2Q1 RBM34 SLC25A10
INA LOC112694756 USPL1 NOC3L LRRC59 HMGB1 GPR78 RAB11FIP4 HHATL LTB4R CIDEB ACSL3 RHOB E2F6 LDHA EZH1 MED23 HEXD ABCA3 DHRS2 CPNE4 LRIF1 EGR4 CNPY3 TINF2
PCDH8 HEATR5A NCAN POLR3E GRM4 PCCB H1-2 NET1 ATP5F1E FAAH NME1-NME2 NME1 CACYBP SNAI1 DHDDS NUF2 MRPS18C HELQ SCG3 HBQ1 HBA1 H4C15 H4C14 STX18 GJA10
AIP TIGD1 EIF4E2 ZNF292 VRK2 ODC1 CDC16 TMEM107 PTP4A2 NSUN5 CPQ C10orf88 TPH2 TTI2 GTF3C3 PGRMC2 ANKRD36 TRIP4 FMNL3 HTR1A GOLGA8A OPRM1 ARL6IP1 E2F3 USP37
H4C4 CNOT9 SNRPB RPH3A NDUFAF5 LSM12 IPO4 H4C2 H3C2 G6PC3 ESF1 SPATA25 NEURL2 CTSA PMS2 AIMP2 CCDC107 BAIAP2 SRP19 RNF103-CHMP3 RMND5A EPM2A H4C3 H1-6 STK25
CFAP20 POU4F3 PEX3 ADAT2 TIMM21 GPN1 FBXO15 CCDC121 RAD50 COPS7A SLC25A21 SCAMP5 MATCAP1 EXOC3L1 MTHFD1 H2BC5 H1-4 FUS NBPF1 H4C11 EIF4A3 SPAG4 NMS TOMM34 SNRPB2
GOT2 VTA1 NMBR EIF4A1 TRIM44 TMEM186 PMM2 EPB41L4B PLCH2 NDUFAF1 STAT3 DPP10 AK2 ZNF473 VRK3 NUP62 IL4I1 CCNL1 ATF5 PC COMMD1 RXRA MED31 ITPR1 GET4
DCAF11 C17orf100 AP3S2 TMEM242 AAR2 CDK5RAP1 TM9SF1 RIOK2 RANBP2 ESD BRMS1L IFT38 C16orf90 UNG GDAP1 ALKBH2 LAMTOR5 TIGD2 KRR1 SSBP1 DOCK6 SCFD1 GMEB2 IRF9 ZNF843
TSLIG3B CMTR2 BAG2 POLDIP3 LCLAT1 CYP21A2 DTD2 PTGES3 POLE4 G2E3 DDX56 TRIQK THNSL1 PNP MRPL45 DIABLO ZMYND10 WTAP SOD2 NPRL2 CYB561D2 CCT4 ANKRD36C ZNF219 TMEM230
NUP205 GORASP2 ZCCHC3 TBX3 SF3B6 KANSL3 FER1L5 FAM228B CETN3 RSRP1 LMCD1 EFCAB13 VPS29 RAD9B PSMD3 FBLL1 PLEKHM3 NME6 ANAPC11 ALYREF TRA2B SCAND1 RPS7 PROCR HRH3
USP40 TMX3 POLR2C CLVS1 CD36 CCDC102B CBFA2T2 SF3A2 RIF1 PLEKHJ1 C14orf93 RPL31 COPS7B NID1 METTL15 KIF18A H3C3 H2BC3 DLL3 SF3A3 MDP1 FRA10AC1 CHMP4A ST8SIA3 MOB4
CCDC88A PODXL2 MTHFD2 TMEM101 ZNFX1 TEFM TBC1D13 SLC45A4 EIF2B3 ATP6V1B2 UBOX5 SLC16A3 SIRT4 RPLP1 FASTKD5 CCNC RPS6 COX16 RRP1B HSF2BP SMG1 OSBPL8 EAPP TMEM200A SAMD3
NR1D1 FAM227B DTWD1 ABCC6 TACO1 ID1 EIF3CL EIF3C CRLS1 CEP83 TVP23B MRPL53 PARL TOP3B KNL1 CCL20 TUBB3 MC1R TAF5 HMGN4 CEBPE PRKDC MCM4 TCFL5 NABP1
GINS1 ZNF461 PPP1R3C PCNX4 TOMM40L RPS15A RNASEH1 APOA2 AP3S1 YEATS4 SCAPER PUM2 MFF RPL37 NHLRC1 EBPL SMG8 NDUFAB1 POGK NSFL1C LRRC37A3 ELAVL3 POLR1H ABCF1 NADK2
ATIC ZKSCAN8 LTV1 INTS12 GSTCD AARS2 UBE2D3 THUMPD3 SMC3 PRMT8 POU4F2 PCBP3 MRPL3 HECTD1 CISD2 NPM1 MAPK8 ZNF182 SPACA5B SPACA5 WASHC2C SEC62 PSMD7 MTF2 MRPS23
H4C5 DDX18 CFAP418 TRPC4AP PRKCE PIGF GINS3 CRIPT CALM2 XRN2 SPRYD4 NDUFA12 NCOA7 HAUS4 CSTF1 AURKA SLC25A36 PSMF1 METTL3 IARS1 EPOP SEC23A ITPRID2 H3-3B CCN2
SOWAHC SEPTIN10 RETREG2 MTIF2 KRT19 HEXIM1 GRIA2 ELOVL3 CNPPD1 FANCL SLC38A1 NQO1 MAZ KDM2A DYNLT2 PTPN6 INTS2 ERMARD CCDC66 C12orf57 ZC3H7A SULT1A1 SLC2A10 PNPT1 NT5DC1
MLH3 MEIS1 KIF2A SCG2 NGEF IMPDH2 H4C8 ANXA2 ALG1 CNNM3 CLK1 RNF187 MEMO1 TTC32 SKOR1 ARL14EP TRDMT1 TMEM169 RGMB PECR NAGK MFAP3L MARCHF7 FAM162A MIX23
MAT2A TOP1 LBP IPMK HBM HBA2 COPS4 CISD1 CHID1 EIF3B TASOR SNX5 MGME1 FANCD2 CERS6 ACIN1 PRRT2 FAN1 ZNF212 TOR1AIP2 TOR1AIP1 RBM12 RBL1 POLR2J3 NFATC3
GALK2 CPNE1 ATP5MC3 AKAP11 TNFRSF21 SEZ6L2 OSGEPL1 GPR158 ATP5MF-PTCD1 ATP5MF ASPHD1 TMEM41A TBC1D19 HDAC4 BMS1 TRAPPC6B TEX14 SUPT7L SRSF7 SLC4A1AP RAD51C PPP4R3B PNN WASHC4 TK2
SKP1 NUP153 CTNNB1 CKLF-CMTM1 CKLF SEC14L1 MYH7B GSS TRIM33 RUVBL1 PLS1 EEFSEC ATP7B ALG11 TOMM5 TNFRSF10D MIS18BP1 MANBAL TMEM106B TK1 SYP ZFPM1 H3C12 H2BC17 H2AC17
EXOSC6 ARSG USP18 SRP54 SLC9B1 PPY ARMC5 CDC5L GEMIN2 CDCA7 C6orf47 BAG6 APOM ACSF2 TTI1 RSPH3 RPRD1B RPL10A RIOK1 H3C15 H3C14 H2AC19 H2AC18 CHD8 CAGE1
UBB STN1 SRFBP1 TIPIN RPL37A RPL27 ESYT3 CRYM ZNF644 ZNF23 TTC27 SGF29 FGFBP3 TYW3 TANK NOL7 LSG1 EBAG9 CRYZ CCDC116 ZNF878 IDH3B HMGN3 FAM177A1 RAB5IF
PSMB6 NAA20 CCDC43 SMPD3 RPL38 NOP58 ABT1 SF3B5 PYURF PIGY HERC3 TPI1 PDCD2 HNRNPF CCDC83 PRLHR MIPOL1 LOC110384692 GMCL1 DRD2 DPY30 C4B_2 C4B C4A TUBGCP3
DHX40 DCAF8 BCAS4 SUMO2 NUBP1 ALDOA ADGRA3 VPS33A SNRPD1 LGALS13 COQ8A COMMD2 UBE2B TMA16 PDS5A METTL9 HARS2 HARS1 CDKL3 THOC1 NFATC4 HSP90AB1 CCDC88C SULT1A4 SULT1A3
NDUFS3 KBTBD4 CAAP1 ZNF527 CEACAM18 BCL7B SRARP PBLD MBTPS2 ICE2 HNRNPH3 CRNKL1 COPB1 CFAP61 ZNF721 UBE2Z SUPT5H SLC6A5 RPL15 PIGG NKIRAS1 MKRN1 ACBD6 TSPAN10 SLC9A5
NPLOC4 MMUT MED4 H2BC4 H2AC6 FHOD1 CNKSR3 CENPQ ACTA1 YPEL5 RSL1D1 RPL5 MAPK8IP1 ADRM1 ABCB6 GTF2H2C_2 GTF2H2C GTF2B FBXO5 SMIM26 HES6 ZNF337 SRSF3 NUDT4 EIF1AD
CEP295 BANF1 ZNF391 SDR39U1 MAP2K7 APPBP2 XRCC5 SYNJ1 RPS29 PKP4 NEK3 MOCS3 DPM1 CCDC148 SMARCD2 SKOR2 MYC EEF2KMT DDX19A ACSL6 SLC24A1 NUP160 LRP2BP KLHL20 INTS14
FAM163B DPP6 CHEK1 AXIN2 ANKRD37 THAP5 SUPT3H DNAJB9 CPPED1 CFAP36 TBCB MAP2K6 FAM237A XKR9 TXNRD1 LACTB2 WASHC2A OSER1 ZBTB35 TOMM6 TBC1D32 DSTYK SLC25A13 PPIP5K2 GIN1
DUSP28 ANKRD34C ANKMY1 UQCC1 TRPM8 STIP1 INO80C CLN3 APOBR ZNF343 ZNF286A TUBD1 RPS6KB1 PPP1R11 PPIAL4F PPIAL4E PPIAL4D MCM3 FAM53C CDC25C WDR48 SRSF1 SCN11A RAB18 PHETA2
NAGA DARS1 AKAP10 KRI1 CDKN2D CDK5RAP3 SCAND3 RAD54L2 HSPE1-MOB4 HSPE1 HSPD1 CITED2 ABHD12 DYNLT4 NANP NACA MARCHF11 FANCA EXD1 CHP1 BTBD19 PPM1D DNER CHORDC1 TSLIG1
TATDN3 RBBP4 NSL1 DDIT4 ZSWIM1 ZNF205 TCAIM SMIM8 MTBP MRPL13 KCNB1 UTS2R USP7 TTPAL OXA1L COL23A1 ZBTB4 SRSF2 SLC35G6 POLR2A MFSD11 CCDC126 TSC1 SOST PALB2
MZT1 MRPL44 GFI1B DCTN5 BORA AHI1 PBRM1 OXSM NGLY1 GNL3 FUCA2 EEF1AKMT1 ACSM1 TMEM238 RPL28 LUC7L2 HSPA1B FMC1-LUC7L2 FMC1 ACAD9 SCGB1D2 ID2 POFUT3 SLC25A3 MSL2
HSPH1 FBXL16 BICDL1 PSD FEM1C FBXL15 ZNF350 UHRF1 IFT56 TRPM1 NBEAL1 HCN2 COA6 VPS52 VAMP1 TOB2 THOC3 RPS18 RORA RARS1 MTR CDH23 CCDC200 B3GALT4 ACTR3
SGK1 PDE6D PAQR4 NOCT KREMEN2 KHDRBS1 DHRS4L2 ACTL6B GPRC5B GNE DRG2 RBSN POLR3D MAPKAPK5 CDK3 BLOC1S5 AEBP2 SAP18 MNAT1 HNRNPDL FAM133B ERCC5 ENOPH1 EIF4G2 DAGLB
